Cell type: Oogonial stem cell, Ovary
Species: Mus musculus
Database: CellMarker 2.0
Cell Ontology: CL:0000034
Papers: Isolation, characterization and propagation of mitotically active germ cells from adult mouse and human ovaries. Nature protocols 2013 (PMID 23598447)
Tissue: Ovary
Condition: normal

Marker genes (2):
- Ddx4 (DEAD box helicase 4): experiment (PMID 23598447)
- Ifitm3 (interferon induced transmembrane protein 3): experiment (PMID 23598447)
